Organism: Homo sapiens
Source: CellMarker 2.0
Tissue: Bile duct
Condition: Cholangiocarcinoma

Marker genes (2):
- CD80 (CD80 molecule): experiment (PMID 35033156)
- IL-12: experiment (PMID 35033156)

Cell type: M1 macrophage, Bile duct, Cholangiocarcinoma
Cell Ontology: CL:0000863
Papers: Macrophages-aPKC-CCL5 Feedback Loop Modulates the Progression and Chemoresistance in Cholangiocarcinoma. Journal of experimental & clinical cancer research : CR 2022 (PMID 35033156)
